atrial cardiac muscle cell to AV node cell communication by electrical coupling
Rattus norvegicus, Gene Ontology annotations

The process that mediates signaling interactions between an atrial cardiomyocyte and an AV node cell by transfer of current between their adjacent cytoplasms via intercellular protein channels.

Identifier: GO:0086044
Synonyms: atrial cardiomyocyte to atrioventricular node cell communication by electrical coupling; atrial cardiomyocyte to AV node cell communication by electrical coupling
Parent terms: is a cell communication by electrical coupling involved in cardiac conduction; is a atrial cardiac muscle cell to AV node cell communication
Aspect: biological process
Evidence codes: IBA biological aspect of ancestor; IEA electronic annotation; ISO sequence orthology

Genes annotated directly (1):
- Gja5 (gap junction protein, alpha 5): involved in, IBA; IEA; ISO
